Set: embryonic hemopoiesis (GO:0035162)
Species: Drosophila melanogaster
Database: FlyEnrichr library GO Biological Process 2018
Set type: genes annotated to a Gene Ontology biological process

Genes (24):
Ras85D Mtl Pvf2 lz mys Zfrp8 Rap1 RhoL chb spas Rho1 Pvf1 srp asrij if Cdc42 Rac2 PDZ-GEF Pvr Rac1 N Pvf3 shg sn
